Organism: Homo sapiens
Source: Enrichr library Virus-Host PPI P-HIPSTer 2020
Set type: human proteins that interact, or are predicted to interact, with a virus or viral protein
Resource: http://phipster.org/

Genes (29):
- ARHGEF4 (Rho guanine nucleotide exchange factor 4)
- BRCA1 (BRCA1 DNA repair associated)
- C3 (complement C3)
- C4A (complement C4A (Chido/Rodgers blood group))
- C4BPB (complement component 4 binding protein beta)
- CFH (complement factor H)
- CFHR2 (complement factor H related 2)
- CFHR4 (complement factor H related 4)
- CFHR5 (complement factor H related 5)
- CSMD1 (CUB and Sushi multiple domains 1)
- CSMD2 (CUB and Sushi multiple domains 2)
- CSMD3 (CUB and Sushi multiple domains 3)
- EGFR (epidermal growth factor receptor)
- FBLN7 (fibulin 7)
- FN1 (fibronectin 1)
- GRB2 (growth factor receptor bound protein 2)
- ITGA4 (integrin subunit alpha 4)
- KIR3DS1 (killer cell immunoglobulin like receptor, three Ig domains and short cytoplasmic tail 1)
- LILRB1 (leukocyte immunoglobulin like receptor B1)
- LILRB2 (leukocyte immunoglobulin like receptor B2)
- SELE (selectin E)
- SELP (selectin P)
- SRC (SRC proto-oncogene, non-receptor tyrosine kinase)
- SRPX (sushi repeat containing protein X-linked)
- STAT1 (signal transducer and activator of transcription 1)
- STAT3 (signal transducer and activator of transcription 3)
- SVEP1 (sushi, von Willebrand factor type A, EGF and pentraxin domain containing 1)
- VARS1 (valyl-tRNA synthetase 1)
- VCAM1 (vascular cell adhesion molecule 1)

Set: Variola virus secreted complement-binding protein (gene: D12L)
